Aorta
Homo sapiens, miEAA, miRWalk Organs mature

microRNAs (2):
- hsa-miR-10a-5p
- hsa-miR-21-5p
